# Majeed syndrome

Organism: Homo sapiens
Source: Enrichr library Rare Diseases AutoRIF Gene Lists
Set type: genes associated with a disease
Resource: https://amp.pharm.mssm.edu/geneshot/

Genes (32):
IL18 TNF IL1RN MTOR NOD2 LIPE PTPN11 FBLIM1 CASP1 NLRP12 GPD1 LPIN1 PNPLA2 CAPS2 CDA CARD14 MEFV TG PSTPIP2 PSTPIP1 CD14 CAPS FAS NLRP3 DGAT1
TLR4 GK ABHD5 LPIN2 AGPAT2 IL10 SH3BP2
